Organism: Homo sapiens
Source: ChEA3 tissue library, lymphatic
Content: genes co-expressed with the factor in samples of this tissue

Co-expressed genes (300):
NICN1, ZNF696, TMEM8B, RNPEPL1, TBC1D10B, STAG3L5P, LRRC56, CCDC154, PTPN23, MBD6, SIDT2, RTEL1-TNFRSF6B, ZNF213, KMT2B, P4HTM, ASPDH, FMNL1, FZR1, RHBDF2, FBRSL1, CIC, NRIP2, KMT2D, DMAP1, LRRC2,
PRR12, PITPNM1, CLASRP, ADGRE4P, DNHD1, RASGRP2, AURKC, LDB1, PPP6R1, PPOX, CCDC69, RASAL3, MKNK2, ARHGEF1, TMC6, ANKZF1, PRKD2, ACAP1, SBF1, SIPA1, GRK2, APBA3, DNM2, FHIP2B, CCDC61,
KCNH8, STAG3L1, XAB2, ZNF274, CTD-2369P2.10, TEP1, INPP5E, ZNF771, TNK2, XRCC3, STK40, DNAH1, ZNF767P, ZNF707, EPN1, ARHGEF18, POLM, C15orf40, HEMK1, ZNF572, LRSAM1, RNF31, AKAP8L, BICRA, RGS14,
DENND4B, LPCAT4, ZNF783, ATG2A, FBRS, ZNF276, CNNM3, RP3-369A17.6, AC006014.8, IRF7, DOT1L, HSD17B1, MFSD12, BRF1, MLLT6, CCDC9, IFFO1, SRRM2, RAPGEF1, LRP10, EVL, PRCC, RP11-192H23.4, DERL3, CERS4,
JOSD2, CRTC1, MAP3K10, LENG8, TTYH1, SGSM3, ZNF76, NEK6, DOK7, KRABD3, AMPD3, ELMO3, TLE3, CCDC78, DHX34, CC2D1A, MIEF2, ZNF517, GRK6, CNOT3, INPP5D, MRNIP, SCNN1D, SF1, IL11RA,
CIITA, MYO18A, UBA7, PARVG, ZXDC, PPP6R2, FMNL3, PHRF1, PLPPR3, ENTREP3, PIWIL4, NLRC5, TMEM134, MTCO1P54, PARP6, EML3, KIF21B, DGKQ, ANKRD23, NCOR2, STIMATE-MUSTN1, STAT6, ARHGAP45, LEMD2, DCAF15,
NPAP1P4, MICAL3, WDFY4, PSD, PRSS53, MAST3, MZF1, SYVN1, TMC8, MAPK8IP3, TGFB1, CCDC159, ERO1B, HERPUD2, TSC2, ANKRD34A, HAGHL, LMF2, MAP4K2, FGD2, KLF16, BRD4, PPP1R3F, GATD1, MED24,
LRCH4, ITPR1, INO80E, CIMAP1B, VMAC, HIP1R, ZNF513, NBEAL2, GIGYF1, ALOX12, SH3GL1P3, MSS51, UBTF, FSCN2, CARNS1, LRRC24, GGA3, SLC38A9, PRRC2B, HCG4P11, TRIM11, PPP1R3E, SYTL1, NDOR1, DOC2A,
SLC22A20P, ZNF414, ANKMY1, TSNARE1, FOXK1, SMIM5, PDLIM1P1, LRWD1, MAPKAPK2, C11orf68, MED16, FAM131A, HTT, PNPLA6, MAP3K12, CDAN1, SYMPK, NPAP1P6, IFT27, AMDHD2, PCSK7, ENDOV, GRIN3B, FCSK, TOP6BL,
PSD4, PHF12, PTOV1, RNF44, ZNF672, KLC1, PI4KAP2, AKNA, ZNF446, CUL9, TBX6, MAP3K14, TUBGCP6, ZBTB17, DDX51, EP400, TBC1D22A, RERE, USP19, SNX15, JMJD7-PLA2G4B, DRD4, AUP1, ABCA7, KLHL30,
PLXNA3, ZBTB12BP, FP325331.1, SLC25A42, POLL, MAU2, HHAT, IRF3, RP11-12J10.3, GAK, TRMT2B, LHPP, PCNX3, POLRMT, FLYWCH1, LARGE2, CIAO3, TSC22D4, DAZAP1, PNKP, HDAC5, TRADD, STRADA, SLC27A3, ZNF777,
SMYD4, ELK2AP, SCAF1, PTBP1P, DYRK1B, TMEM175, ZRSR2P1, ZFPM1, COL28A1, ANAPC2, ABCB9, HDAC10, ZBTB7A, AQP11, ATP6V0C, VASP, ILKAP, MSTO1, TAB1, PARP12, STX4, GRK6P1, RP11-553L6.3, TMEM86B, SLC2A11

Transcription factor: RFX1 (regulatory factor X1)
